Organism: Mus musculus (genes given as human orthologs)
Source: Harmonizome dataset ENCODE Histone Modification Site Profiles
Set type: histone modification site profile
Association: gene-histone modification site profile associations by modification of histone near gene in cell line
Measurement: histone DNA-binding by ChIP-seq

Genes (2165):
A3GALT2, A4GNT, AAAS, AACS, AAGAB, AAMDC, AAMP, AAR2, AARS1, AARS2, AARSD1, AASDH, AASDHPPT, AATF, ABAT, ABCA1, ABCA17P, ABCA2, ABCA3, ABCA5, ABCA7, ABCB10, ABCB4, ABCB6, ABCB7,
ABCB8, ABCB9, ABCC1, ABCC10, ABCC2, ABCC4, ABCC5, ABCC6, ABCD1, ABCD3, ABCD4, ABCE1, ABCF1, ABCF2, ABCF3, ABCG1, ABCG4, ABHD1, ABHD10, ABHD11, ABHD12, ABHD12B, ABHD13, ABHD14A, ABHD14B,
ABHD15, ABHD16A, ABHD16B, ABHD17A, ABHD17C, ABHD3, ABHD4, ABHD5, ABHD8, ABI1, ABI2, ABI3, ABL1, ABL2, ABLIM1, ABLIM3, ABRACL, ABT1, ABTB1, ACAA1, ACAA2, ACACA, ACACB, ACAD10, ACAD11,
ACAD8, ACAD9, ACADM, ACADS, ACADSB, ACADVL, ACAP1, ACAP2, ACAP3, ACAT1, ACAT2, ACBD4, ACBD5, ACBD6, ACBD7, ACCS, ACD, ACER1, ACER2, ACER3, ACHE, ACIN1, ACKR1, ACLY, ACO1,
ACO2, ACOT1, ACOT11, ACOT13, ACOT2, ACOT4, ACOT6, ACOT7, ACOT8, ACOT9, ACOX1, ACOX3, ACP1, ACP2, ACP3, ACP5, ACP6, ACSBG1, ACSBG2, ACSF2, ACSF3, ACSL1, ACSL3, ACSL4, ACSL5,
ACSL6, ACSS1, ACSS2, ACTA2, ACTB, ACTC1, ACTG1, ACTG2, ACTL10, ACTL6A, ACTL6B, ACTL9, ACTMAP, ACTN1, ACTN2, ACTN3, ACTN4, ACTR10, ACTR1A, ACTR1B, ACTR2, ACTR3, ACTR3B, ACTR5, ACTR6,
ACTR8, ACTRT3, ACVR2A, ACVR2B, ACY1, ACY3, ACYP1, ACYP2, ADA, ADAM15, ADAM17, ADAM19, ADAM21, ADAM22, ADAM32, ADAM33, ADAM8, ADAM9, ADAMTS10, ADAMTS13, ADAMTS20, ADAMTS3, ADAMTS4, ADAMTS6, ADAMTSL4,
ADAMTSL5, ADAP1, ADAP2, ADAR, ADARB1, ADAT1, ADAT2, ADAT3, ADCK1, ADCK2, ADCK5, ADCY7, ADCY9, ADD1, ADD3, ADGRE1, ADGRE4P, ADGRE5, ADGRG1, ADGRG5, ADGRG6, ADGRG7, ADGRL1, ADH1A, ADH5,
ADHFE1, ADI1, ADIPOR1, ADIPOR2, ADISSP, ADK, ADM2, ADNP, ADNP2, ADO, ADORA2B, ADORA3, ADPRH, ADPRM, ADPRS, ADRA1A, ADRB2, ADRM1, ADSL, ADSS2, AEBP2, AEN, AFF1, AFF3, AFF4,
AFG3L1P, AFG3L2, AFMID, AGA, AGAP3, AGBL3, AGBL5, AGER, AGFG1, AGFG2, AGGF1, AGK, AGL, AGMAT, AGMO, AGO1, AGO2, AGO3, AGO4, AGPAT1, AGPAT2, AGPAT4, AGPS, AGR2, AGRN,
AGRP, AGTPBP1, AGTR1, AGTRAP, AHCTF1, AHCY, AHCYL1, AHCYL2, AHDC1, AHI1, AHNAK, AHSA1, AHSA2P, AHSG, AIF1, AIFM1, AIFM2, AIFM3, AIM2, AIMP1, AIMP2, AIP, AIPL1, AIRIM, AIRN,
AJM1, AK1, AK2, AK3, AK4, AK7, AK8, AKAP1, AKAP10, AKAP11, AKAP13, AKAP3, AKAP6, AKAP7, AKAP8, AKAP8L, AKAP9, AKIP1, AKIRIN1, AKNA, AKNAD1, AKR1A1, AKR1B1, AKR1B10, AKR7A2,
AKT1, AKT1S1, AKT3, AKTIP, ALAD, ALAS1, ALDH16A1, ALDH18A1, ALDH1A1, ALDH1B1, ALDH1L2, ALDH2, ALDH3A1, ALDH3A2, ALDH3B1, ALDH4A1, ALDH5A1, ALDH6A1, ALDH7A1, ALDH8A1, ALDH9A1, ALDOA, ALDOC, ALG1, ALG10B,
ALG11, ALG12, ALG13, ALG14, ALG2, ALG3, ALG5, ALG6, ALG8, ALG9, ALKBH1, ALKBH2, ALKBH4, ALKBH5, ALKBH6, ALKBH7, ALKBH8, ALMS1, ALOX12B, ALOX5, ALOX5AP, ALOXE3, ALPI, ALPK1, ALPK3,
ALPL, ALS2, ALYREF, AMBRA1, AMD1, AMD1P2, AMDHD1, AMDHD2, AMER1, AMFR, AMH, AMHR2, AMIGO1, AMIGO3, AMMECR1, AMMECR1L, AMN, AMN1, AMOTL1, AMPD2, AMPD3, AMZ2, ANAPC1, ANAPC10, ANAPC11,
ANAPC13, ANAPC15, ANAPC16, ANAPC2, ANAPC4, ANAPC5, ANAPC7, ANG, ANGEL1, ANGPT1, ANGPTL4, ANGPTL6, ANGPTL8, ANKFY1, ANKH, ANKHD1, ANKIB1, ANKLE1, ANKLE2, ANKMY1, ANKMY2, ANKRA2, ANKRD10, ANKRD11, ANKRD12,
ANKRD13B, ANKRD13C, ANKRD13D, ANKRD16, ANKRD2, ANKRD23, ANKRD24, ANKRD26, ANKRD27, ANKRD28, ANKRD33B, ANKRD34A, ANKRD35, ANKRD36, ANKRD37, ANKRD39, ANKRD40, ANKRD42, ANKRD44, ANKRD45, ANKRD46, ANKRD49, ANKRD50, ANKRD52, ANKRD54,
ANKRD55, ANKRD61, ANKRD63, ANKRD9, ANKS1A, ANKS3, ANKZF1, ANLN, ANO10, ANO6, ANO8, ANO9, ANP32A, ANP32B, ANP32E, ANTXR2, ANXA11, ANXA2, ANXA3, ANXA4, ANXA5, ANXA6, ANXA7, AOX1, AP1AR,
AP1G1, AP1G2, AP1M1, AP1M2, AP1S1, AP1S2, AP1S3, AP2A1, AP2A2, AP2B1, AP2M1, AP2S1, AP3B1, AP3D1, AP3M1, AP3M2, AP3S1, AP3S2, AP4B1, AP4E1, AP4M1, AP4S1, AP5B1, AP5M1, AP5S1,
AP5Z1, APAF1, APBA1, APBA3, APBB1IP, APBB3, APC, APEH, APEX1, APEX2, APH1A, APH1B, API5, APIP, APLF, APLP1, APLP2, APMAP, APOA1, APOA2, APOBEC2, APOBEC3B, APOBR, APOC1, APOC3,
APOC4, APOE, APOF, APOL2, APOLD1, APOO, APOOL, APPBP2, APPL1, APPL2, APRT, APTX, AQP1, AQP11, AQR, ARAF, ARAP1, ARAP3, ARCN1, AREL1, ARF1, ARF3, ARF4, ARF5, ARF6,
ARFGAP1, ARFGAP2, ARFGAP3, ARFGEF1, ARFGEF2, ARFIP1, ARFIP2, ARFRP1, ARGLU1, ARHGAP1, ARHGAP10, ARHGAP11A, ARHGAP12, ARHGAP15, ARHGAP17, ARHGAP18, ARHGAP19, ARHGAP22, ARHGAP23, ARHGAP25, ARHGAP26, ARHGAP27, ARHGAP30, ARHGAP33, ARHGAP35,
ARHGAP39, ARHGAP4, ARHGAP40, ARHGAP9, ARHGDIA, ARHGDIB, ARHGDIG, ARHGEF1, ARHGEF11, ARHGEF18, ARHGEF2, ARHGEF33, ARHGEF39, ARHGEF4, ARHGEF40, ARHGEF6, ARHGEF9, ARID1A, ARID1B, ARID3A, ARID3B, ARID3C, ARID4A, ARID5A, ARID5B,
ARIH1, ARIH2, ARK2N, ARL1, ARL10, ARL11, ARL13B, ARL14EP, ARL14EPL, ARL15, ARL16, ARL2, ARL2BP, ARL3, ARL4A, ARL4D, ARL5A, ARL5B, ARL5C, ARL6IP1, ARL6IP4, ARL6IP5, ARL8A, ARL8B, ARMC1,
ARMC10, ARMC12, ARMC2, ARMC5, ARMC6, ARMC7, ARMC8, ARMC9, ARMCX2, ARMCX3, ARMCX5, ARMH1, ARMH3, ARNT, ARPC1A, ARPC1B, ARPC2, ARPC3, ARPC4, ARPC5, ARPC5L, ARRB2, ARRDC1, ARRDC2, ARSA,
ARSB, ARSG, ARSK, ART1, ART3, ART4, ART5, ARTN, ARV1, AS3MT, ASAH1, ASAH2, ASAP3, ASB1, ASB10, ASB13, ASB14, ASB15, ASB16, ASB17, ASB3, ASB4, ASB6, ASB7, ASCC1,
ASCC2, ASCC3, ASCL5, ASF1A, ASF1B, ASGR1, ASH1L, ASH2L, ASIC1, ASIC4, ASL, ASNSD1, ASPA, ASPDH, ASPH, ASPHD1, ASPM, ASPRV1, ASPSCR1, ASRGL1, ASS1, ASTE1, ASTL, ATAD1, ATAD2,
ATAD3A, ATAD5, ATAT1, ATCAY, ATE1, ATF1, ATF2, ATF3, ATF4, ATF5, ATF6, ATF6B, ATF7, ATF7IP, ATG10, ATG101, ATG12, ATG13, ATG14, ATG16L1, ATG16L2, ATG2A, ATG2B, ATG3, ATG4A,
ATG4B, ATG4C, ATG4D, ATG5, ATG7, ATG9A, ATG9B, ATIC, ATL1, ATL2, ATL3, ATM, ATMIN, ATN1, ATOH8, ATOX1, ATP10D, ATP11A, ATP11B, ATP11C, ATP13A1, ATP13A2, ATP13A3, ATP1A1, ATP1B3,
ATP2A2, ATP2A3, ATP2B1, ATP2B4, ATP2C1, ATP4A, ATP5F1B, ATP5F1C, ATP5F1D, ATP5F1E, ATP5IF1, ATP5MC1, ATP5MC3, ATP5ME, ATP5MF, ATP5MG, ATP5MJ, ATP5PB, ATP5PD, ATP5PF, ATP5PO, ATP6AP1, ATP6AP2, ATP6V0A1, ATP6V0A2,
ATP6V0B, ATP6V0C, ATP6V0D1, ATP6V0E1, ATP6V1B2, ATP6V1C1, ATP6V1D, ATP6V1E1, ATP6V1E2, ATP6V1F, ATP6V1G1, ATP6V1G2, ATP6V1H, ATP7A, ATP8A1, ATP8B2, ATP8B3, ATP8B4, ATP9B, ATPAF1, ATPAF2, ATR, ATRAID, ATRIP, ATRN,
ATRNL1, ATRX, ATXN1, ATXN10, ATXN1L, ATXN2, ATXN2L, ATXN3, ATXN7, ATXN7L1, ATXN7L2, ATXN7L3, AUH, AUP1, AURKA, AURKAIP1, AURKB, AVEN, AVIL, AVL9, AVPI1, AXIN1, AZI2, AZIN1, AZIN2,
B2M, B3GALNT2, B3GALT4, B3GAT3, B3GLCT, B3GNT1, B3GNT2, B3GNT3, B3GNT4, B3GNT6, B3GNT7, B3GNT8, B3GNT9, B4GALNT1, B4GALNT2, B4GALNT4, B4GALT1, B4GALT3, B4GALT5, B4GALT7, B9D1, BAAT, BABAM1, BABAM2, BACC1,
BACE1, BACH1, BAD, BAG1, BAG2, BAG3, BAG4, BAG5, BAG6, BAHCC1, BAHD1, BAIAP2, BAK1, BAMBI, BANF1, BANP, BAP1, BARD1, BATF, BATF2, BATF3, BAX, BAZ1B, BAZ2A, BBC3,
BBIP1, BBLN, BBOF1, BBS1, BBS12, BBS2, BBS4, BBS5, BBS9, BBX, BCAM, BCAP29, BCAP31, BCAR1, BCAS2, BCAS3, BCAT2, BCDIN3D, BCKDHA, BCKDK, BCL10, BCL2, BCL2A1, BCL2L1, BCL2L11,
BCL2L12, BCL2L13, BCL2L15, BCL2L2, BCL3, BCL6B, BCL7A, BCL7B, BCL7C, BCL9, BCL9L, BCLAF1, BCO1, BCO2, BCORL1, BCS1L, BDH2, BDP1, BECN1, BEND3, BET1L, BEX4, BFAR, BHLHA15, BHLHE40,
BICD2, BICDL1, BICDL2, BID, BIK, BIN2, BIN3, BIRC2, BIRC3, BIRC5, BIRC6, BIVM, BKGD, BLCAP, BLM, BLMH, BLNK, BLOC1S1, BLOC1S2, BLOC1S4, BLOC1S5, BLOC1S6, BLVRA, BLVRB, BLZF1,
BMAL1, BMF, BMI1, BMP1, BMP2K, BMP8A, BMPR1A, BMPR2, BMS1, BMX, BNIP1, BNIP2, BNIP3, BNIP3L, BNIPL, BOD1, BOD1L1, BOLA1, BOLA2, BOLA3, BOP1, BORCS6, BORCS7, BPGM, BPHL,
BPI, BPNT1, BPTF, BRAF, BRAP, BRAT1, BRCA1, BRCA2, BRD1, BRD3, BRD4, BRD7, BRD8, BRD9, BRDT, BRF1, BRF2, BRI3, BRI3BP, BRICD5, BRIP1, BRIX1, BRK1, BRME1, BRMS1,
BRMS1L, BRPF1, BRPF3, BRWD1, BRWD3, BSCL2, BSDC1, BSPRY, BST1, BST2, BTAF1, BTBD1, BTBD10, BTBD16, BTBD18, BTBD19, BTBD2, BTBD7, BTBD8, BTBD9, BTC, BTD, BTF3, BTF3L4, BTG2,
BTG3, BTK, BTLA, BTN1A1, BTN2A2, BTNL10P, BTNL2, BTRC, BUB1, BUB1B, BUB3, BUD13, BYSL, BZW1, BZW2, C10orf105, C10orf88, C11orf24, C11orf42, C11orf58, C11orf68, C11orf71, C11orf86, C11orf91, C11orf97,
C12orf43, C12orf56, C12orf57, C12orf60, C12orf71, C14orf119, C14orf93, C15orf40, C15orf61, C16orf46, C16orf54, C16orf86, C16orf90, C17orf100, C17orf107, C17orf58, C17orf67, C17orf75, C18ORF21, C18orf32, C18orf54, C19orf12, C19orf25, C19orf38, C19orf44,
C19orf47, C19orf53, C19orf67, C19orf81, C1D, C1GALT1, C1GALT1C1, C1orf116, C1orf146, C1orf159, C1orf162, C1orf174, C1orf198, C1orf21, C1orf35, C1orf50, C1orf52, C1orf53, C1orf54, C1orf56, C1orf74, C1QB, C1QTNF1, C1QTNF2, C1QTNF4,
C1QTNF6, C1R, C1RL, C1S, C2, C20orf141, C20orf173, C20orf96, C21orf91, C22orf23, C2CD2, C2CD2L, C2CD3, C2CD4C, C2CD5, C2orf42, C2orf68, C2orf69, C2orf76, C2orf81, C3, C3AR1, C3orf18, C3orf38, C3orf80,
C4orf33, C4orf36, C4orf46, C5AR2, C5orf15, C5orf22, C5orf24, C5orf34, C5orf52, C5orf63, C6orf118, C6orf120, C6orf136, C6orf141, C6orf47, C6orf62, C6orf89, C7orf25, C8G, C8orf33, C8orf58, C8orf76, C8orf82, C9orf43, C9orf72,
C9orf78, C9orf85, CA1, CA11, CA12, CA13, CA14, CA2, CA5A, CA5B, CA6, CA7, CA8, CA9, CAAP1, CAB39, CAB39L, CABIN1, CABLES2, CABP1, CABP2, CABYR, CACFD1, CACNA1F, CACNA1G,
CACNB1, CACNB3, CACNG1, CACTIN, CACUL1, CACYBP, CAD, CADM4, CAGE1, CALCOCO1, CALCRL, CALHM2, CALM1, CALM2, CALM3, CALML3, CALR, CALR3, CALU, CAMK1, CAMK1D, CAMK2G, CAMK2N2, CAMKK1, CAMKK2,
CAMKMT, CAMKV, CAMLG, CAMSAP1, CAMSAP2, CAMSAP3, CAMTA1, CAMTA2, CAND1, CAND2, CANT1, CAP1, CAP2, CAPG, CAPN1, CAPN10, CAPN12, CAPN15, CAPN5, CAPN6, CAPN7, CAPN8, CAPN9, CAPNS1, CAPRIN1,
CAPRIN2, CAPZA1, CAPZA2, CAPZB, CARD19, CARD6, CARD9, CARF, CARHSP1, CARM1, CARNMT1, CARS1, CARS2, CASC3, CASD1, CASK, CASKIN2, CASP1, CASP12, CASP2, CASP3, CASP6, CASP8, CASP8AP2, CASP9,
CASS4, CAST, CAT, CATSPER2, CATSPERD, CBARP, CBFA2T2, CBFB, CBL, CBLB, CBLC, CBLL1, CBLN3, CBR1, CBR4, CBS, CBX1, CBX2, CBX4, CBX6, CBX7, CBX8, CBY1, CC2D1A, CC2D1B,
CCAR1, CCAR2, CCDC102A, CCDC106, CCDC107, CCDC112, CCDC116, CCDC117, CCDC12, CCDC120, CCDC124, CCDC127, CCDC134, CCDC137, CCDC138, CCDC14, CCDC141, CCDC142, CCDC146, CCDC15, CCDC154, CCDC157, CCDC159, CCDC167, CCDC17,
CCDC171, CCDC174, CCDC18, CCDC180, CCDC181, CCDC182, CCDC186, CCDC22, CCDC24, CCDC25, CCDC28A, CCDC28B, CCDC30, CCDC32, CCDC34, CCDC38, CCDC39, CCDC40, CCDC43, CCDC47, CCDC50, CCDC51, CCDC54, CCDC57, CCDC59,
CCDC6, CCDC61, CCDC62, CCDC63, CCDC66, CCDC71, CCDC71L, CCDC74A, CCDC77, CCDC80, CCDC83, CCDC85B, CCDC85C, CCDC86, CCDC87, CCDC88A, CCDC88B, CCDC9, CCDC92, CCDC93, CCDC97, CCDC9B, CCHCR1, CCIN, CCK,
CCL24, CCL25, CCM2, CCM2L, CCNA2, CCNB1, CCNB1IP1, CCNB2, CCNC, CCND2, CCND3, CCNDBP1, CCNE1, CCNE2, CCNF, CCNG1, CCNG2, CCNH, CCNI, CCNJ, CCNK, CCNL1, CCNL2, CCNO, CCNT2,
CCNY, CCNYL1, CCP110, CCPG1, CCR1, CCR2, CCR3, CCR5, CCR7, CCRL2, CCS, CCSAP, CCSER2, CCT2, CCT3, CCT4, CCT5, CCT6A, CCT6B, CCT7, CCT8, CCZ1, CD109, CD151, CD160,
CD163, CD164, CD180, CD19, CD1D, CD200R1, CD200R1L, CD22, CD226, CD248, CD274, CD276, CD2AP, CD2BP2, CD300LF, CD300LG, CD302, CD320, CD37, CD38, CD3D, CD3E, CD3G, CD44, CD46,
CD47, CD48, CD5, CD52, CD53, CD55, CD59, CD6, CD69, CD7, CD72, CD74, CD79B, CD80, CD81, CD82, CD84, CD86, CD99L2, CDA, CDADC1, CDAN1, CDC123, CDC14A, CDC14B,
CDC16, CDC20, CDC23, CDC25A, CDC25B, CDC25C, CDC26, CDC27, CDC34, CDC37, CDC37L1, CDC40, CDC42, CDC42BPA, CDC42BPG, CDC42EP1, CDC42EP2, CDC42EP3, CDC42EP4, CDC42EP5, CDC42SE1, CDC42SE2, CDC45, CDC5L, CDC6,
CDC7, CDC73, CDCA3, CDCA5, CDCA7L, CDCA8, CDCP2, CDH12, CDH15, CDH16, CDH2, CDH24, CDIN1, CDIP1, CDIPT, CDK10, CDK11B, CDK13, CDK16, CDK17, CDK18, CDK19, CDK2, CDK20, CDK2AP1,
CDK2AP2, CDK4, CDK5, CDK5R1, CDK5RAP1, CDK5RAP2, CDK5RAP3, CDK7, CDK8, CDK9, CDKAL1, CDKL1, CDKL2, CDKL3, CDKL4, CDKL5, CDKN1B, CDKN1C, CDKN2AIP, CDKN2B, CDKN2C, CDKN3, CDNF, CDPF1, CDR2,
CDR2L, CDS2, CDT1, CDV3, CDYL, CEACAM1, CEACAM18, CEACAM19, CEBPB, CEBPD, CEBPE, CEBPG, CEBPZ, CECR2, CELA1, CELA3B, CELF1, CELF3, CELF5, CELF6, CENATAC, CENPA, CENPB, CENPC, CENPE,
CENPF, CENPH, CENPI, CENPK, CENPL, CENPM, CENPN, CENPO, CENPP, CENPQ, CENPS, CENPT, CENPU, CENPV, CENPW, CEP104, CEP112, CEP120, CEP128, CEP131, CEP135, CEP152, CEP162, CEP164, CEP170B,
CEP19, CEP192, CEP250, CEP290, CEP295, CEP350, CEP41, CEP44, CEP55, CEP57, CEP57L1, CEP63, CEP68, CEP70, CEP76, CEP78, CEP83, CEP85, CEP85L, CEP89, CEP95, CEP97, CEPT1, CERCAM, CERK,
CERS1, CERS4, CERS5, CERT1, CETN3, CFAP100, CFAP119, CFAP126, CFAP141, CFAP184, CFAP20, CFAP206, CFAP210, CFAP221, CFAP276, CFAP298, CFAP36, CFAP410, CFAP418, CFAP45, CFAP52, CFAP53, CFAP57, CFAP58, CFAP68,
CFAP70, CFAP77, CFAP96, CFAP97, CFAP97D1, CFD, CFDP1, CFHR1, CFI, CFL1, CFL2, CFP, CGGBP1, CGN, CGNL1, CGRRF1, CHAC1, CHAC2, CHADL, CHAF1A, CHAF1B, CHAMP1, CHCHD1, CHCHD10, CHCHD2,
CHCHD4, CHCHD5, CHCHD6, CHCT1, CHD1, CHD1L, CHD3, CHD4, CHD6, CHD8, CHD9, CHEK1, CHEK2, CHERP, CHFR, CHGB, CHIC2, CHID1, CHIT1, CHKA, CHKB, CHLSN, CHM, CHML, CHMP1A,
CHMP1B, CHMP2A, CHMP2B, CHMP3, CHMP4B, CHMP5, CHMP6, CHMP7, CHN1, CHORDC1, CHP1, CHPF, CHPF2, CHPT1, CHRAC1, CHRM4, CHRM5, CHRNA1, CHRNA9, CHRNB1, CHST11, CHST12, CHST14, CHST15, CHSY1,
CHTF18, CHTF8, CHTOP, CHUK, CHURC1, CIAO1, CIAPIN1, CIART, CIB1, CIB2, CIC, CIDEA, CIDEB, CIMAP2, CIMIP6, CINP, CIPC, CIRBP, CIROZ, CIRSR, CISD1, CISD2, CISD3, CISH, CIT,
CITED2, CITED4, CIZ1, CKAP2, CKAP2L, CKAP4, CKLF, CKS1B, CKS2, CLASP1, CLASP2, CLASRP, CLBA1, CLCA1, CLCA3P, CLCA4, CLCC1, CLCF1, CLCN3, CLCN4, CLCN5, CLCN6, CLCN7, CLDN11, CLDN12,
CLDN14, CLDN19, CLDN25, CLDN3, CLDN6, CLDN9, CLDND2, CLEC10A, CLEC11A, CLEC12A, CLEC16A, CLEC18A, CLEC2D, CLEC2L, CLEC3B, CLEC4A, CLEC4D, CLEC4E, CLEC6A, CLEC9A, CLHC1, CLIC1, CLIC4, CLIC5, CLINT1,
CLIP1, CLIP2, CLK1, CLK2, CLK3, CLK4, CLMB, CLN3, CLN5, CLN6, CLN8, CLNS1A, CLOCK, CLPB, CLPP, CLPS, CLPTM1, CLPTM1L, CLPX, CLRN3, CLSPN, CLSTN3, CLTA, CLTB, CLTC,
CLUH, CLYBL, CMAS, CMBL, CMC2, CMPK1, CMPK2, CMSS1, CMTM2, CMTM3, CMTM4, CMTM5, CMTM6, CMTM8, CMTR1, CMTR2, CNBD2, CNBP, CNEP1R1, CNIH1, CNIH2, CNIH4, CNKSR1, CNN2, CNNM2,
CNNM3, CNNM4, CNOT10, CNOT11, CNOT2, CNOT3, CNOT4, CNOT6, CNOT7, CNOT8, CNP, CNPY2, CNPY3, CNPY4, CNR2, CNST, CNTD1, CNTROB, COA3, COA4, COA5, COA6, COA7, COA8, COASY,
COG1, COG2, COG3, COG4, COG5, COG6, COG7, COG8, COIL, COL17A1, COL18A1, COL1A1, COL28A1, COL9A2, COLGALT1, COMMD1, COMMD10, COMMD2, COMMD3, COMMD4, COMMD5, COMMD6, COMMD7, COMMD8, COMMD9,
COMP, COMT, COMTD1, COPA, COPB1, COPB2, COPE, COPG1, COPG2, COPRS, COPS2, COPS3, COPS4, COPS5, COPS6, COPS7A, COPS7B, COPS8, COPZ1, COPZ2, COQ10A, COQ10B, COQ2, COQ3, COQ4,
COQ5, COQ6, COQ7, COQ8A, COQ8B, COQ9, CORIN, CORO1A, CORO1B, CORO1C, CORO2A, CORO7, CORT, COTL1, COX10, COX11, COX14, COX15, COX17, COX18, COX19, COX20, COX4I1, COX5A, COX5B,
COX6A1, COX6A2, COX6B1, COX6B2, COX6C, COX7A1, COX7A2, COX7A2L, COX7B, COX7C, COX8A, CP, CPA1, CPA2, CPA3, CPAP, CPB2, CPD, CPEB3, CPEB4, CPLANE1, CPNE2, CPNE3, CPNE6, CPNE7,
CPOX, CPPED1, CPQ, CPSF1, CPSF2, CPSF3, CPSF4, CPSF6, CPT1A, CPT1C, CPT2, CPTP, CPXCR1, CPXM1, CR1L, CRACR2A, CRADD, CRAMP1, CRAT, CRB1, CRB3, CRBN, CRCP, CREB1, CREB3,
CREB3L1, CREB3L3, CREB3L4, CREBBP, CREBL2, CREBRF, CREBZF, CREG1, CRELD1, CRELD2, CREM, CRIP1, CRIP2, CRIPT, CRISP2, CRK, CRKL, CRLF3, CRLS1, CRNKL1, CROCC, CROT, CRTAP, CRTC1, CRTC2,
CRTC3, CRY2, CRYBA4, CRYGA, CRYL1, CRYZ, CRYZL1, CS, CSDC2, CSDE1, CSE1L, CSF1, CSF1R, CSF2, CSF2RB, CSF2RBP1, CSF3R, CSGALNACT2, CSNK1A1, CSNK1D, CSNK1E, CSNK1G1, CSNK1G2, CSNK1G3, CSNK2A1,
CSNK2A2, CSNK2B, CSPG4, CSPP1, CSRNP1, CSRNP2, CSRP1, CSRP2, CSTPP1, CYBC1, CYREN, CZIB, DCPH1, DGLUCY, DIPK2A, DMAC2, DMAC2L, DNAAF19, DNAAF9, DNAI7, DORIP1, DRC12, DRC2, EMSY, EPOP,
ERG28, FAAP100, FAAP20, FAAP24, FAM174C, FAM241A, FAM241B, FIMP1, FIRRM, FMC1, FNDC10, FNDC11, FSAF1, GET3, GOLM2, GON7, GPAT3, GPAT4, GRK2, HAPSTR1, HDHD5, HDIP1, HIKESHI, HPF1, HROB,
IFT38, IFTAP, IHO1, IL40, ILRUN, INAVA, INTS11, INTS13, INTS15, KASH5, KAT14, KICS2, KNL1, KYAT1, KYAT3, LIAT1, LRMDA, LTAP1, MACIR, MAIP1, MAJIN, MAPDA, METTL26, MICOS13, MISO1,
MIX23, MOSMO, MPIG6B, MRNIP, MTNAP1, MTRES1, MTRFR, MYG1, NAXD, NAXE, NCBP3, NDUFAF8, NKAPD1, NOCT, NOPCHAP1, ODAD1, ODAD3, ODR4, PAXX, PGBDF, PGGHG, PHAF1, PIERCE1, PIERCE2, POLR1G,
PRMT2IP, PRXL2C, QTGAL, RAB5IF, RBIS, REX1BD, RIMOC1, RIOX1, RLIG1, RMC1, RMP64, RTRAF, RUSF1, SAMTOR, SELENOH, SGF29, SHFL, SHLD1, SLF1, SOFU1, SPACA9, SPINDOC, SPMAP1, SPMIP4, SPMIP7,
SPOUT1, SPRING1, SRARP, STPG3, STUM, SVBP, TEDC1, TEDC2, TEKTIP1, TERB2, TIMM29, TLE5, TMEM121B, TMEM250, TMEM266, TMEM267, TMEM268, TOP6BL, TRAPPC14, TRIR, TRMO, TSLIG2, TSPOAP1, TWNK, UQCC4,
UQCC6, UTP4, VMA22, VPS35L, VPS50, VSIR, VXN, WASHC3, WDCP, XTBD1, YJU2, YJU2B, ZFTA, ZNG1A, ZSWIM9

Set: H3K4me1_MEL cell line_mm9_3
